PMC6547541-13059 2019 1713 MOESM2 ESM.xlsx-PageRank DN-Unnamed 97
Homo sapiens, Enrichr library Rummagene signatures

Study: PMC6547541
Set type: gene sets mined from supplementary tables of open-access papers
Resource: https://rummagene.com/

Labelled down (13):
MRTFB, NFIA, PIM1, SCYL1, SMO, TARBP2, TFE3, TNIP2, TRIM8, WWC1, ZBTB26, ZFHX3, ZNF880
